Organism: Xenopus tropicalis
Source: Gene Ontology annotations
Aspect: molecular function
Evidence codes: IBA biological aspect of ancestor

Genes annotated directly: enables, IBA (7):
cacnb2, cacna1h, cacnb1, cacnb4, cacna1i, cacnb3, cacna1g

GO term: high voltage-gated calcium channel activity
Enables the transmembrane transfer of a calcium ion by a high voltage-gated channel. A high voltage-gated channel is a channel whose open state is dependent on high voltage across the membrane in which it is embedded.
Identifier: GO:0008331
Synonyms: high voltage gated calcium channel activity; high voltage-dependent calcium channel activity
Parent terms: is a voltage-gated calcium channel activity
